# primary ciliary dyskinesia 33

Organism: Xenopus tropicalis
Source: Alliance of Genome Resources disease annotations
Evidence codes: IEA electronic annotation

A primary ciliary dyskinesia that is characterized by autosomal recessive inheritance with recurrent upper and lower respiratory infections and has material basis in homozygous mutation in the GAS8 gene on chromosome 16q24.

Associated genes (1):
- drc4 (dynein regulatory complex subunit 4): implicated via orthology, IEA based on DRC4 (Hsa), Drc4 (Mmu)

Identifier: DOID:0110619
Synonyms: CILD33; CILIARY DYSKINESIA, PRIMARY, 33, WITHOUT SITUS INVERSUS; GAS8-RELATED DISORDER
Parent terms: is a primary ciliary dyskinesia
